Disease: spinocerebellar ataxia with axonal neuropathy 2
Species: Xenopus laevis
Database: Alliance of Genome Resources disease annotations
Description: An autosomal recessive cerebellar ataxia that is characterized by the onset of ataxia between age three and thirty including axonal sensorimotor neuropathy, cerebellar atrophy and elevated alpha-fetoprotein that has material basis in homozygous or compound heterozygous mutation in the SETX gene on chromosome 9q34.13. Oculomotor apraxia is common, but not universal.
Identifier: DOID:0050755
Synonyms: AOA2; ataxia-ocular apraxia 2; ataxia-oculomotor apraxia 2; ataxia with oculomotor apraxia; ataxia with oculomotor apraxia type 2; autosomal recessive spinocerebellar ataxia 1
Parent terms: is a apraxia; is a Autosomal Recessive Spinocerebellar Ataxia with Axonal Neuropathy
Evidence codes: IEA electronic annotation

Associated genes (1):
- setx.L (senataxin L homeolog): implicated via orthology, IEA based on SETX (Hsa)
